Organism: Mus musculus
Source: miEAA, GO Annotations indirect mature

microRNAs (61):
mmu-miR-3091-3p, mmu-miR-466l-3p, mmu-miR-362-3p, mmu-miR-223-3p, mmu-miR-3474, mmu-miR-466d-3p, mmu-miR-466a-3p, mmu-miR-467g, mmu-miR-743b-3p, mmu-miR-24-3p, mmu-miR-200a-3p, mmu-miR-743a-3p, mmu-miR-3967, mmu-miR-758-3p, mmu-miR-3473c, mmu-miR-3086-3p, mmu-miR-3082-5p, mmu-miR-3089-3p, mmu-miR-340-5p, mmu-miR-700-3p, mmu-miR-1b-5p, mmu-miR-466e-3p, mmu-miR-374b-5p, mmu-miR-3076-5p, mmu-miR-200b-3p,
mmu-miR-23a-3p, mmu-miR-149-5p, mmu-miR-5121, mmu-miR-410-3p, mmu-miR-1894-5p, mmu-miR-344e-3p, mmu-miR-880-3p, mmu-miR-30e-5p, mmu-miR-200c-3p, mmu-miR-17-5p, mmu-miR-344d-3p, mmu-miR-139-3p, mmu-miR-466f-3p, mmu-miR-146a-5p, mmu-miR-23b-3p, mmu-miR-146b-5p, mmu-miR-369-3p, mmu-miR-1894-3p, mmu-miR-2861, mmu-miR-466i-3p, mmu-let-7b-5p, mmu-miR-297b-3p, mmu-miR-9-5p, mmu-miR-5122, mmu-miR-466o-3p,
mmu-miR-466p-3p, mmu-miR-329-3p, mmu-miR-509-5p, mmu-miR-429-3p, mmu-miR-466m-3p, mmu-miR-665-3p, mmu-miR-1969, mmu-miR-692, mmu-miR-466c-3p, mmu-miR-194-5p, mmu-miR-466b-3p

microRNA set: semaphorin receptor activity (GO:0017154)
